Gene list: photoreceptor cell maintenance (GO:0045494)
Species: Drosophila melanogaster
Database: FlyEnrichr library GO Biological Process GeneRIF
Set type: genes linked to the term through PubMed papers that mention both

Genes (20):
Abl, bdl, cac, Crag, ebi, Fmr1, gl, kay, Lkb1, Mcm10, N, ninaE, oc, Pph13, Rab11, Rho1, spas, Su(var)205, trc, wts
